Organism: Rattus norvegicus
Source: SMPDB, Enrichment Map gene sets
Note: members projected from human orthologs

Genes (4):
Gpi Pfkp Pkm Tpi1l2

Pathway: Glycolysis I
Identifier: SMP0002312
